NFIA (nuclear factor I A)
Homo sapiens, ChEA3 tissue library, adipose

Content: genes co-expressed with the factor in samples of this tissue

Co-expressed genes (300):
NFIB, KMT2C, BAZ2B, BRD10, UTRN, MPV17L, ANKRD36B, LPP, FBXO15, SHPRH, POTEC, KANSL1, ZNF471, ZNF91, SYNE2, RP11-536C10.3, RP11-386I23.1, MYCBP2, MDM4, SMAD2, RREB1, EBF1, DMD, WNK1, MAK,
CYP46A1, RP11-124L9.2, AKAP9, ADAM32, CFLAR, INO80C, DDX3P1, ATF7IP, ASH1L, NOPCHAP1, RP11-15J10.8, SPDYE16, PCM1, ARID1B, PCDH9, KMT2A, FGF13, KMT2E, USF3, SLFN12L, PRRC2C, NFAT5, RUNX1T1, CCDC169, CCDC30,
ERVW-1, AGO3, CHD9, FCRL5, SPATA6L, CFAP69, CCSER1, GATAD2B, ACSM2A, ZNF429, ALMS1, FBXL20, EYS, TTC34, EPPIN, TPH2, TET2, ZNF814, RPS4XP5, ZNF493, RLIMP1, TIGD1, XRCC2, HIPK2, CREBBP,
BPTF, PCDHB13, GALR1, CTD-2554C21.2, AKR1B15, HECTD4, ZNF264, RP11-9J18.1, MBD5, ZEB2, CNOT4, CAPS2, TULP4, ASB4, PTPRS, MTRFR, SMG1, GAB1, RP11-274B21.1, SZT2, POU2F1, ZBTB37, C4BPB, BCAS3, MAST4,
PHF3, SERPINA10, ANKRD12, RBM28, ANO2, NRDE2, LYST, BOD1L1, ABCA6, NIPBL, AC073333.1, LHFPL5, PHC3, ZFPM2, HELZ, TRAPPC3L, RP11-749H20.3, SOX5, REL, AAK1, YES1P1, SCAPER, RALGAPA2, BDP1, BLTP1,
TNRC6B, TNRC6C, CEACAM8, KALRN, MYLK3, B4GALNT2, RP11-454F8.2, CEACAM1, CCDC122, NFX1, ZNF562, TCAF2, DIP2C-AS1, AC008072.1, RDH16, PLEKHA5, FBXL2, GOLGB1, PRDM2, RP1-76C18.1, DDHD1, CTCFL, UBN2, CCDC144A, CCND2,
TUT4, CRYBG3, ACSM2B, POU5F2, INTU, SPINK9, AP000769.1, KCNV1, NOTCH2NLA, AFF1, ATXN2, POLR2J3, ZNF407, ESR2, CCDC171, IQCF3, EFCAB6, RP11-484L7.2, CYP3A5, NPIPB4, DIAPH2, EP300, SYNE3, SSBP2, EFHC1,
ZNF782, RBMS3, RPL7L1P9, IGFL4, ZNF292, SHOC1, ZNF280D, ZNF670-ZNF695, PATE4, PDE6A, ZC3H6, MYORG, GADL1, ASB3, NHSL2, HERC1, SPEN, TJP1, CCDC144BP, ELK4, CHP2, VPS13C, MAGI2, REDIC1, RPAP2,
SYCP1, CDC42BPA, TEX9, GLB1L3, VPS13B, TECRL, KAT6A, RP11-203I2.2, ZFHX4, MKRN5P, ABCC9, ANKRD20A19P, RNF152, ZNF208, SPTLC3, EGFEM1P, HTN1, EFCAB5, VPS13D, TSHZ2, RP11-188C12.2, RBM17P2, LDHAL6CP, ABI2, RP11-455G16.1,
CDR1, AC005477.1, ADGB, CWF19L2, SERBP1P6, TSPAN19, CSMD3, DRC8, MAML2, RP11-646I6.3, PZP, UGT1A1, CCDC141, CPLANE1, DYNC2I1, HOOK3, ATP10B, KAT6B, KLRD1, ZNF704, NPM1P11, GCSAML, NCOA1, KCNC4, POTEI,
INO80D, LCLAT1, SMARCA2, PRDM7, TNS1, PPP1R12B, ARL17B, ZSCAN30, CYB5R4, HTRA4, YLPM1, HLA-DQA1, CFL1P1, KYNU, SPATA31G1, PEAK1, ATRX, FAM228B, NFIC, HTR1DP1, RSF1, CARINH, RPS26P21, CLASP2, TSEN2,
PCBD2, WDPCP, TAF8, OPRM1, KCNB1, THSD7A, CYB5R5, PGBD2, RP11-139K1.2, SMG1P3, ABCA10, ERICH1, ENPP6, FAM193A, ZNF141, MACF1, CENPC, FAM241A, AP002962.1, SHISA9, STK3, ADRA1A, KIAA0825, TMEM106A, AFF3
